# INTS6

Organism: Homo sapiens
Source: miEAA, NPInter mature

microRNAs (19):
hsa-miR-101-3p, hsa-miR-1244, hsa-miR-186-3p, hsa-miR-1913, hsa-miR-194-5p, hsa-miR-365a-3p, hsa-miR-365b-3p, hsa-miR-373-3p, hsa-miR-379-3p, hsa-miR-382-3p, hsa-miR-411-3p, hsa-miR-425-5p, hsa-miR-4280, hsa-miR-4282, hsa-miR-489-3p, hsa-miR-513a-3p, hsa-miR-532-3p, hsa-miR-548l, hsa-miR-589-3p
